# r2 part of prepontine raphe nucleus

Organism: Mus musculus
Source: Enrichr library Allen Brain Atlas
Set type: genes expressed above or below the brain average in a brain structure
Resource: http://www.brain-map.org/

Up-regulated or higher (301):
A1bg, Abhd10, Abra, Acad11, Acsm5, Adamts2, Agap3, Agmat, Agpat3, Agrn, Akap8, Aldh1a3, Aldoc, Ambn, Amigo3, Ampd3, Amtn, Ap2m1, Apeh, Apobr, Asb1, Aurka, B3gnt8, Bbs5, Bckdhb,
Blmh, Bpifb1, Brca2, C10ORF10, C15ORF57, C1ORF68, C2ORF72, C6ORF118, Ca13, Cacnb2, Capza1, Ccdc18, Ccndbp1, Cct8, Cd83, Cdr2l, Cgrrf1, Chaf1a, Chchd1, Chrac1, Chrm5, Chrna5, Chrne, Cish, Cog5,
Copg2, Coq4, Coq7, Corin, Cpa5, Cpxm1, Crat, Crebl2, Crybg2, Csgalnact2, Cstb, Cyp2s1, Dand5, Dcp1b, Ddx3x, Ddx47, Dmp1, Dnajc25, Dtd1, Dusp10, Eef1d, Elf2, Entpd2, Epcam, Erc1,
Ermp1, Esyt1, Etv3, Fam124b, Fam163a, Fam78b, Fam8a1, Fcf1, Fgd5, Fgfr4, Fggy, Fndc8, Gabrp, Galm, Galntl5, Gata5, Ggct, Gjb3, Gjd3, Glb1, Glra2, Glrb, Gls, Gmps, Golga4,
Gpha2, Gphn, Gpr37, Grhpr, Gstm1, Gtf2a1l, Hapln2, Hars1, Hcrtr1, Hgd, Hgsnat, Hpf1, Hr, Hus1, Id1, Impg1, Insl6, Irx1, Isca2, Itgb5, Itpk1, Kbtbd3, Kcnh8, Kctd9, Krt16,
Krtcap2, Lhx5, Lias, LOC100505767, Lrrc49, Lsm5, M6pr, Maob, Mapk13, Med21, Micall2, Mitd1, Mns1, Mospd3, Mrap2, Mrpl35, Mrpl46, Mrpl54, Msgn1, Msto1, Mtf2, Myo1g, Myom3, Nanog, NAT6,
Nbeal2, Neil1, Nol7, Nox3, Nr1h4, Nsrp1, Nsun4, Ntrk1, Nudt21, Oasl2, Odf4, Omd, Optn, OR13C8, Or1l8, OR2T8, Orai1, Otp, P2rx5, Pank4, Paqr4, Pcdhac1, Pcmtd1, Pdcd1, Pdgfrl,
Pdlim2, Pex11b, Pex13, Pex14, Pfkfb2, Pgghg, Pgm3, Phf20, Pik3r4, Pknox1, Pld1, Plekhm3, Plod2, Pnma5, Polr3k, Ppcs, Ppm1a, Ppm1n, Ppp1r16a, Pptc7, Prmt3, Prodh2, Prss42, Prss56, Ptger2,
Ptpn7, Rab30, Rad51ap1, Rassf1, Ripk2, Rmi1, Rnf152, Rnf222, Rpl26, Rtn4ip1, Runx1, Rusc2, S100b, Sack1h, Scand1, Scn9a, Sdhaf3, Sec24a, Sell, Sfn, Sfrp2, Sfxn3, Spp1, Sh2d1a, Sh2d7,
Slbp, Slc10a4, Slc12a3, Slc15a3, Slc16a12, Slc16a9, Slc17a8, Slc18a2, Slc22a3, Slc25a17, Slc36a4, Slc6a4, Slc7a13, Slco2a1, Smad5, Sms, Snap29, Snrpd2, Snrpd3, Spag1, Spag4, Spast, Spg7, Spsb1, Sptlc3,
Srpx, St3gal3, Stard4, Steap2, Tada2b, Taok2, Tbxas1, Tespa1, Tff3, Tjp3, Tm9sf4, Tmbim1, Tmem127, Tmem165, Tmem192, Tmem87a, Tmem87b, Tmtc3, Tph2, Traf5, Trappc5, Trim59, Trim7, Trmt112, Tubgcp3,
Tubgcp6, Uso1, Usp39, Usp49, UTP14C, Utrn, Vps18, Vps26c, Vsnl1, Vsx2, Wbp2, Wdr81, Wee1, Yars1, Ypel5, Ywhaq, Ywhaz, Zcchc17, Zfp112, Zfp276, Zfp628, ZNF275, ZNF454, Zscan10, Zscan29,
Zswim7

Down-regulated or lower (300):
Loxl1, Vwa1, Acbd7, Tas2r131, Dytn, Tbx6, Ercc8, Ddo, Il18, C1qtnf2, UGT1A4, Nnmt, Plpp2, Gpr15, Commd1, C2cd2l, Pcdha7, Exoc3l2, Xpa, C1ORF210, Lyl1, Tpd52l1, Bsnd, Rbm44, Slc9a3,
Cox18, Rangrf, Kcnh6, Dpagt1, Scgb1a1, Cxcl17, Psmb10, Trim45, Rtkn2, Rgmb, Slc39a8, Actn2, Il7, Hormad2, Zfp638, Acss3, Klhdc7a, Tnfrsf1a, Alkbh1, Fndc7, Osmr, Pdzrn3, Or6f1, C15ORF43, Tbc1d10a,
Rbp3, Ypel1, Tmem181a, Nox4, Serpina7, Tmem247, Arhgap45, C2ORF49, SI, Hand1, Slc16a7, Il23a, Dcaf1, Shbg, Pfkfb1, Ppie, ZNF616, Tmem37, Krt1, Slc17a3, Zscan5b, Mrpl33, Tmem212, Adam21, Cpxm2,
Med25, Kif18b, Asb17, Ttc36, Sycp2, Spata2l, Arhgef37, Abcg8, C11ORF49, Tmem221, Rhoh, Pkib, Igfbp1, Atp7a, Cel, Cdh16, Bhlha15, Stxbp2, Samd3, Fcgr2b, Chrng, Apoa1, Nek2, C10ORF62, C2,
Pla2r1, Rab17, Lum, Unc5c, Il17rd, Zfpl1, Pou4f2, Met, Nid2, Zp2, Spmip8, Il5, Plekhf1, Erp27, Rbbp8, Qrfp, Adam20, Kbtbd12, Nlrp3, Npm3, Dlx4, Cox7a1, Dppa2, Aadacl4, Cd36,
Gcnt3, Pgls, Lsm1, Mmp13, Fbxo6, Vwa3b, Depdc1a, Polr1f, Crisp2, Hpd, Mmrn1, Fcgbp, Gdnf, Slc7a11, Jund, OR1I1, Bicdl2, Lect2, Pck2, Cyp2r1, Zbtb8b, Lca5l, Gnrh1, Popdc2, Dnaaf19,
Ccr8, Exph5, Cd3d, Rtp2, Chodl, Sra1, Grxcr1, Cldn6, Slc66a1, Polr2d, Plscr1, Mfap4, Tagln2, Slc30a8, Mob3c, Hk3, Wfdc9, Zbtb37, Cd177, Nrk, Pnp, Or1d2, Plxnd1, Eif4ebp2, Icam1,
Tram1, Shroom4, Eef2kmt, Dbf4, Exoc6, Ccdc73, Krtcap3, Faim, Mthfs, Ldlrad3, Mmp10, Gmeb2, Rfx6, Epsti1, Pcdhgb5, C4ORF17, Or56a4, Abhd16b, Serpina10, Tmem239, Kcnk5, Or52j3, Hydin, Amacr, Slc15a2,
Atp4b, Dek, Rasal3, Enkur, Oc90, Six6, Pik3r6, Kctd13, CALML5, Kcne5, Krtdap, Tomm40, Rap1b, Slc2a9, Rab8a, Smo, Mtx1, Tm9sf1, Amotl2, Ms4a7, Sorcs2, Calml4, Izumo1, Slc28a1, B4galt4,
Foxo1, Mmp8, Hrh3, Atp2c2, Lrriq4, Serpinb9, Lin54, Icam5, Myoz1, Serinc4, Pkd1l3, Rbm22, Slc44a4, Zfp467, Tmem196, Tnfaip8l1, Sf3b3, Or51d1, Mmp28, Pcdhga6, Arl13b, Klf8, Rccd1, Itgal, Zpld1,
Hoxb9, Lrp4, Prelid2, Ang, Afp, F10, Cwf19l1, Il36b, Agmo, Bhmt, Surf6, Ttc13, Slc66a2, Mier2, Fbxl8, Adam11, Enam, Mcoln2, Scube2, Asb10, Ccdc122, Cnksr1, Dscc1, Lrg1, Asgr2,
Anpep, Ifrd1, Nalcn, Slc41a2, Gdf2, Rfc4, Gfra4, Spin4, Hycc1, Slc16a8, Iqgap2, Eya1, Sh2d6, Tesk2, Pcca, Zmat1, Nr4a3, H2az2, C14ORF79, Nek11, Xrcc4, Septin12, Fcmr, Hsd11b2, Ckmt2
